Median pseudocleft lip
Homo sapiens, Human Phenotype Ontology gene annotations

A type of mild median cleft lip in which the central tubercle of the upper lip is replaced by a mucosal cleft in the midline.

Identifier: HP:0034185
Parent terms: is a Median cleft upper lip

Genes with this phenotype in their diseases (3):
- H4C3 (H4 clustered histone 3): Tessadori-van Haaften neurodevelopmental syndrome 1 (OMIM:619758, 1/3)
- POLR1A (RNA polymerase I subunit A): acrofacial dysostosis Cincinnati type (OMIM:616462, 1/1)
- WLS (Wnt ligand secretion mediator): Zaki syndrome (OMIM:619648, 3/8)
